# muscle cell of ventral oblique muscle 3

Organism: Drosophila melanogaster
Source: Alliance of Genome Resources curated wild-type expression

Any muscle cell (FBbt:00005074) that is part of some ventral oblique muscle 3 (FBbt:00059148).

Genes expressed here (1):
- Poxm (Pox meso): (embryonic stage 16, in situ reporter) PMID:17942482

Further genes annotated to more specific terms (3):
- caps (capricious)
- Ptx1 (Ptx1)
- Tl (Toll)

Identifier: FBbt:00110283
Synonyms: VO3 muscle cell
Parent terms: is a ventral oblique muscle cell; part of ventral oblique muscle 3
Child terms with annotated genes: muscle cell of metathoracic ventral oblique muscle 3 (1); muscle cell of A1-7 ventral oblique muscle 3 (2)
